Set: PMC5719420-41467 2017 1573 MOESM5 ESM.xlsx-Switching Genes-Gene Overlap DOX24hrs UP DOWN With DOX24hrs -DOX48hrs DOWN UP
Species: Homo sapiens
Database: Enrichr library Rummagene signatures
Study: PMC5719420
Set type: gene sets mined from supplementary tables of open-access papers
Resource: https://rummagene.com/

Labelled up (452):
MCM7, ADAM11, ZNF732, MFSD12, TCF3, PFKP, NDUFS7, KHSRP, ZNF708, MTG2, EFHD2, RBM14, SH3BP1, RRP1, GLT8D1, TK1, AHNAK2, IFRD2, SGTA, MRPS12, B4GALT5, BAIAP2L2, SHROOM2, ACD, YDJC,
MAFK, MAMDC4, FADS2, SHROOM4, ATP5F1D, HIP1R, ZNF490, LRP8, PHF11, CLUH, GATD1, SPATC1L, RNF126, TSPAN15, CACNA1H, SLC16A4, SLC25A10, FBXW9, COG6, SMIM14, HAUS7, RRP7BP, TAX1BP3, DHCR7, FBLN1,
WASHC3, NMRK2, KLF2, DOHH, EEF1D, LACC1, PTRH1, SC5D, CROCC, NTMT1, APOE, GATAD2A, CENPM, DPP7, LRRD1, TMEM201, AP5B1, PTGES2, SHC4, SPINK1, SEL1L, TACC3, NREP, TRIM16L, METRNL,
ATAD3B, GRK6, CD47, TUBA1A, CD320, TMEM50B, ORC1, AXIN1, NCOR2, TTLL12, CHAF1A, ADGRL1, GPR155, POLD1, ATP13A2, PARP9, MRPS34, MNDA, DTX3L, ARRDC3, MRPL23, CDT1, DDX39A, TREX2, NOX4,
KLF16, SPHK2, PPP1R37, GGPS1, CDCA4, EFHD1, PSMB10, LRPAP1, ACSL3, ZNF25, SKAP2, FAM47E-STBD1, HPDL, RANGAP1, DNM3, HASPIN, ELOVL6, TMC7, MCRIP2, LAGE3, ZNF511, FZR1, TOMM40, GOLGB1, EN2,
DNAAF5, TERT, TRMT2A, NBL1, INPP5F, ALDH1L2, CXCL2, TXNIP, RHOT2, CAPN15, CFAP206, SLC19A1, SPHK1, COMTD1, PGAM5, TFAP4, ITPR2, NHERF2, AIM2, ABLIM3, EFNA1, NSDHL, ZNF728, ERO1B, ARHGDIA,
ESRRA, CORO7, CTU2, LRP3, CCDC86, CLPP, ATAD3C, GDF15, GBP2, HMGCS1, ARRDC4, GADD45B, YPEL2, HLX, LMNB2, PTBP1, ACLY, ERBB3, PTP4A3, CLCN3, RHOB, CCDC85B, WDR18, TMOD2, SFXN3,
RNF125, GRIK2, SLC52A1, RGS2, TMEM259, SQOR, TRMU, KATNB1, IL16, SNX8, ZNF716, USE1, TUBB4B, CDH24, WIPI1, SIVA1, ID3, SERPINA3, SURF6, MICOS13, RESF1, MRPS2, IMP3, FDFT1, PMPCA,
ZNF726, MIF, NCLN, TMTC2, WDR47, SLC66A2, ISOC2, PRPF31, REPIN1, NOL12, CENPB, NAA60, TTR, CXCL1, RABL6, FLYWCH1, PUSL1, H2AX, TEAD4, RELT, SEC31B, XRCC3, EIF2AK3, ARMC6, EMC6,
HSD17B7, UQCC5, DUSP23, SCRG1, CLCN6, UPF1, PLCD4, DIPK1B, FADS1, NDUFV1, RASSF2, LAMA4, RRP9, SNRPB, ACSS2, KAT2B, HERC6, IL13RA1, LIPA, NCOA1, WNK2, TSPAN10, SCML2, SLC33A1, MRPL4,
CHTF18, LRRC45, MSMO1, CLN6, PPAN-P2RY11, RAB5B, LIG1, TEDC1, MAP3K14, CCDC124, MRPS26, DDIT3, NRIP1, CHCHD6, PRMT7, MICOS10-NBL1, SCARF2, RETREG1, ACAT2, RRP7A, DST, AGPAT2, TF, MRPL57, BIRC7,
NSMF, PDZRN3, TNKS, GRAMD1A, TCOF1, PEPD, CHERP, TMEM250, ZSCAN30, EPHA2, RALY, FDPS, SLC52A2, ARHGAP21, RDH13, SLC26A2, PANK4, CEP131, REEP4, DUS1L, GBP1, CFI, YY1AP1, SLC2A6, RECQL4,
PLEKHG1, GNE, NMRK1, RPS19BP1, POP7, SLX9, TMEM161A, ZPLD1, MRPL41, MCM5, MYBBP1A, OPHN1, TRMT61A, NXT1, SCG2, SYNC, TONSL, HIC2, ARFGAP1, MTLN, SLC25A39, THAP4, SLFN5, ITPA, PLK1,
MEX3D, SBF1, FCRLA, TMED1, SQLE, AURKAIP1, MCM2, DNAJB9, SLC25A25, TRIM16, CBARP, DUS3L, PWWP2B, TSC22D3, PIM3, CXCL3, NPTX1, PKN3, SELENOO, BCL2L12, BRAT1, GSTP1, INO80E, NR4A1, GIGYF1,
CAPNS2, KIAA2013, THAP7, TDRKH, ZNF90, ACSL4, LRATD2, THBS3, TP53INP1, SPNS1, ATP10B, LDLR, IL21R, HMGCR, BRD1, GNB1L, MAP9, MRPL52, THOP1, WNT10B, HACL2, CCN2, ALPK1, ANTKMT, PYHIN1,
HERPUD1, MVK, ATAD3A, RPUSD1, SH3GLB2, ZNF595, SYDE1, ZNF718, GBP3, CCN1, ZNF117, RRS1, E2F1, INS, SH3GL1, ZMYND19, TELO2, PUS1, FAM47E, TMEM135, ZNF524, GON4L, BBLN, WARS1, ST6GALNAC2,
KIF18B, RAB5A, ARFRP1, ZMYM5, RPL36, APBA3, ERG28, CCAR2, RNF44, RBM38, ECSIT, APH1B, MRPL12, MRPL34, PRKD1, INSIG1, PLXNA1, UBALD1, SAV1, RBM14-RBM4, DAZAP1, UNKL, NGFR, PKMYT1, TIMM13,
SCD, ZBTB17, STARD4, LCAT, PTMA, UBE2S, RBM42, ZNF668, RTEL1, IFIT2, HYAL2, PARP4, BOP1, CPTP, PPAN, GRWD1, MYBL2, VPS51, SLC50A1, SLC7A11, DUSP7, MXI1, KLF7, PLXND1, PGAP6,
SAPCD2, PJA2
